B1 cell:Salivary Gland
Homo sapiens, Enrichr library CellMarker Augmented 2021

Set type: marker genes of a cell type
Resource: http://biocc.hrbmu.edu.cn/CellMarker/

Genes (99):
CD96 TRBV2 LCK TRBV3-1 TRAV12-2 TIGIT TRBC2 TRBV5-4 TRAV17 TRBV9 ZAP70 NKG7 TRAV8-4 TRBV6-6 TRBV5-1 GIMAP7 CD6 TRAT1 PTPRCAP TRAV8-6 TRBV20-1 GNLY TRBV6-2 CD5 PTPRC
TRAV13-2 SIRPG TRAV23DV6 SELL TRAV9-2 CD3D UBASH3A TNFSF8 TRAV8-2 TRGV10 GZMA LTB SLAMF6 THEMIS TRAF3IP3 JAML TRBV7-8 ZNF831 PYHIN1 KLRB1 TRAC SASH3 IL2RB CD3G CD8B
TRAV14DV4 PRF1 TBC1D10C CD3E CD2 TRBC1 TRAV21 GZMB TRAV4 CD48 TRBV7-2 TBX21 TRBV27 TRAV12-3 TRBV10-3 ITGAL GPR171 TRAV12-1 CTLA4 SIT1 ICOS P2RY10 TRAV3 TRBV18 TRAV8-3
TRBV29-1 TAGAP TRAV13-1 CXCR3 TRAV29DV5 TRAV26-1 TRBV6-5 TRBV7-9 CD40LG GZMM TRBV4-1 ITK GZMH CD247 TRAV2 TRBV5-6 GZMK GPR174 CD28 TRAV19 TRBV19 SH2D1A IL2RG TRBV6-1
